# FBXO18

Organism: Homo sapiens
Source: miEAA, NPInter mature

microRNAs (44):
hsa-miR-1266-5p, hsa-miR-520e-3p, hsa-miR-520c-3p, hsa-miR-106a-3p, hsa-miR-93-3p, hsa-miR-877-3p, hsa-miR-526b-3p, hsa-miR-302b-3p, hsa-miR-520a-5p, hsa-miR-1236-3p, hsa-miR-520d-5p, hsa-miR-302d-3p, hsa-miR-519d-3p, hsa-miR-17-3p, hsa-miR-372-3p, hsa-miR-626, hsa-miR-892b, hsa-miR-6504-3p, hsa-miR-485-3p, hsa-miR-1262, hsa-miR-20a-3p, hsa-miR-135b-3p, hsa-miR-3162-5p, hsa-miR-302c-3p, hsa-miR-373-3p,
hsa-miR-670-5p, hsa-miR-384, hsa-miR-185-3p, hsa-miR-302a-3p, hsa-miR-106b-3p, hsa-miR-138-2-3p, hsa-miR-20b-3p, hsa-miR-520f-3p, hsa-miR-302e, hsa-miR-520d-3p, hsa-miR-3064-3p, hsa-miR-520b-3p, hsa-miR-635, hsa-miR-4270, hsa-miR-520a-3p, hsa-miR-539-5p, hsa-miR-762, hsa-miR-491-3p, hsa-miR-512-3p
